Organism: Aspergillus nidulans FGSC A4
Source: Gene Ontology annotations
Aspect: molecular function
Evidence codes: IBA biological aspect of ancestor; IEA electronic annotation

Genes annotated directly (1):
- ANIA_10472: enables, IBA; IEA

GO term: thiamine-phosphate diphosphorylase activity
Catalysis of the reaction: 4-amino-2-methyl-5-diphosphomethylpyrimidine + 4-methyl-5-(2-phosphoethyl)-thiazole + H+ = diphosphate + thiamine phosphate.
Identifier: GO:0004789
Synonyms: thiamin-phosphate diphosphorylase activity; thiamin-phosphate pyrophosphorylase activity; thiamine-phosphate pyrophosphorylase activity
Parent terms: is a transferase activity, transferring alkyl or aryl (other than methyl) groups
